Organism: Homo sapiens
Source: UniBind robust binding sites (part 4 of 7)
Method: ChIP-seq peaks with a well-placed motif match, within 1000 bases of a transcription start site; from most of the collection's experiments

Genes with a site, most supported first, continued:
RP9, AMPH, CAMK2B, OGDH, LANCL2, CHCHD2, KCTD7, ENSG00000284461, VPS37D, CLDN3, EIF4H, AC211433.2, GTF2IRD2B, GSAP, ENSG00000273341, RUNDC3B, FZD1, MTERF1, LOC112267986, ANKIB1, KRIT1, ENSG00000285953, ENSG00000289027, DYNC1I1, SEM1,
BAIAP2L1, SMURF1, PTCD1, CPSF4, COPS6, TSC22D4, MOSPD3, GIGYF1, PUS7, MDFIC, CAV1, ENSG00000242588, ENSG00000273270, CALU, IRF5, PODXL, CYREN, AC083862.3, LUC7L2, TBXAS1, HIPK2, EPHB6, ACTR3C, LRRC61, ENSG00000188707,
KCNH2, GBX1, ACTR3B, ENSG00000289146, PAXIP1-DT, ENSG00000217825, EN2, EN2-DT, FBXO25, TDRP, MIR596, LOC105377779, AC069185.1, FAM86B1, AC145124.1, ZDHHC2, ASAH1, ENSG00000245281, ATP6V1B2, REEP4, BMP1, AC105206.1, POLR3D, MIR320A, SORBS3,
CCAR2, LOXL2, ENTPD4, EXTL3-AS1, PPP2CB, TEX15, ADGRA2, GINS4, RB1CC1, ENSG00000288818, AC068389.1, ENSG00000285655, ARFGEF1, ARFGEF1-DT, NCOA2, LACTB2, XKR9, ENSG00000285579, ELOC, JPH1, GDAP1, PARAIL, OSGIN2, GEM, CCNE2,
CFAP418-AS1, OSR2, AC016877.3, CYRIB, ENSG00000253720, PTP4A3, JRK, RHPN1, RHPN1-AS1, MROH6, ZNF623, GRINA, GPAA1, LRRC24, ZNF7, ZNF16, DMRT2, RCL1, RIC1, INCR1, ENSG00000215237, ENSG00000291185, ENSG00000231909, IFT74, IFT74-AS1,
UBE2R2, DCAF12, DNAI1, FAM219A, LOC101926948, CREB3, TLN1, MIR6853, RECK, GNE, AL512604.3, EBLN3P, FBXO10, PTAR1, ENSG00000289159, PCSK5, RFK, ENSG00000285907, SPTLC1, PHF2, PCAT7, AL161729.1, ANKS6, KLF4, PTPN3,
WDR31, WHRN, PTGS1, NEK6, MIR181A2HG, SCAI, SLC27A4, PKN3, CRAT, ASS1, FAM78A, RALGDS, SURF6, BRD3OS, NACC2, DKFZP434A062, SNAPC4, INPP5E, CCDC183-AS1, PTGDS, ENSG00000284341, CLIC3, MIR7114, PLCXD1, AKAP17A,
PRKX, TBL1X, HCCS, HCCS-DT, CA5B, CTPS2, TXLNG, REPS2, SCML2, PRRG1, ENSG00000250349, CASK, MAOA, NDUFB11, RBM10, CDK16, ZNF81, FTSJ1, PQBP1, FAM120C, FGD1, ENSG00000288739, USP51, UBQLN2, NBDY,
SPIN4, AR, PHKA1, CHIC1, MAP2K4P1, TAF9B, ITM2A, FAM199X, PSMD10, ATG4A, TMEM164, ELF4, ARHGEF6, ATP11C, ENSG00000176289, AC244197.2, NSDHL, CETN2, PDZD4, NAA10, SLC10A3, SNORA56, MPP1, SPRY3, RNF223,
AURKAIP1, CCNL2, MRPL20-AS1, CDK11A, ENSG00000227775, ENSG00000233542, GFOD3P, SPSB1, PIK3CD-AS2, DFFA, DISP3, TNFRSF8, ENSG00000288927, NBPF1, CROCCP2, EMC1-AS1, CAPZB, AL031005.2, ECE1, CDC42, ENSG00000285752, LUZP1, ELOA, PAFAH2, PDIK1L,
SH3BGRL3, LIN28A, ZDHHC18, GPATCH3, GPR3, RPA2, AL360012.1, RNU11, PTPRU, SNRNP40, ZCCHC17, ENSG00000229167, AL354919.2, EIF3I, TMEM234, HDAC1, TMEM54, PHC2, SMIM12, CLSPN, TRAPPC3, CSF3R, AKIRIN1, MACF1, PPIE,
ZNF691-DT, ENSG00000288955, B4GALT2, EIF2B3, UROD, KLHL27, MAST2, ATPAF1, CYP4A22, EPS15-AS1, NRDC, CC2D1B, AL513218.2, ORC1, PRPF38A, CPT2, GLIS1, TTC4, NFIA, DOCK7, DOCK7-DT, PGM1, ANKRD13C, ANKRD13C-DT, PTGER3,
ENSG00000235079, ENSG00000249237, ZNHIT6, AC104506.1, S1PR1, HENMT1, AL160171.1, ATXN7L2, CSF1, SLC6A17, KCNC4-DT, DENND2D, AP4B1, DCLRE1B, CSDE1, AL390066.2, WDR3, GDAP2, RNVU1-19, AC253572.2, PRKAB2, ENSG00000180867, AC242426.2, BOLA1, H2AC21,
RNU2-17P, MIR4257, RN7SL600P, ENSA, MRPL9, OAZ3, S100A10, AL450992.1, S100A5, SLC27A3, CFAP141, TDRD10, SHE, PBXIP1, EFNA1, ASH1L-AS1, SYT11, TMEM79, SH2D2A, ETV3L, IGSF9, ENSG00000228917, AL592295.4, FCGR2A, DUSP12,
ENSG00000254706, FAM78B, LOC112268276, AL359962.3, CREG1, SFT2D2, SUCO, RC3H1, RC3H1-DT, AXDND1, ENSG00000229407, C1orf21, C1orf21-DT, SWT1, TRMT1L, ASPM, NAV1, LAX1, SNRPE, SLC41A1, ENSG00000286619, YOD1, ENSG00000203709, G0S2, C1orf74,
ENSG00000282718, KCNK2, LYPLAL1, LYPLAL1-DT, ENSG00000289142, TP53BP2, ENSG00000288999, LIN9, ZNF678, MAP3K21, LNCATV, RBM34, ENSG00000289114, ADSS2, DESI2, SMYD3, ENSG00000227671, ENSG00000290683, ZNF496-DT, ENSG00000289728, RNU6-163P, LINC02649, PRKCQ-AS1, ENSG00000238266, LINC00706,
ENSG00000285845, KIN, ATP5F1C, CELF2, CAMK1D, OPTN, ENSG00000289266, LOC105376419, PRPF18, DCLRE1C, DNAJC1, KIAA1217, ZEB1, KIF5B, NRP1, CUL2, ZNF32, HMGB1P50, UBE2D1, LINC00845, TMEM26, TMEM26-AS1, AC073176.2, ASCC1, ANAPC16,
ENSG00000280166, AC073389.1, AC010997.3, DLG5, ENSG00000233871, TSPAN14, KLLN, MLDHR, TNKS2, TNKS2-DT, FGFBP3-AS1, BTAF1, KIF11, PDLIM1, ZNF518A, AC021037.1, PAX2, PSD, CUEDC2, C10orf95, SLK, SMNDC1, LOC105378482, FAM24B, C10orf88B,
FAM53B, CTBP2, MGMT, BNIP3, ENSG00000235010, CFAP46, CALY, MTG1, MIR6743, AP006621.4, SLC25A22, PANO1, AP006623.1, ASCL2, TSPAN32, C11orf21, AC108448.1, PGAP2, STIM1, STIM1-AS1, AC090587.2, MIR4687, TRIM21, ENSG00000291144, TRIM3,
AC091564.6, SYT9-AS1, PPFIBP2, GALNT18, USP47, AC009806.1, PDE3B, CYP2R1, RPS13, KCNC1, TSG101, ENSG00000289499, UEVLD, KIF18A, METTL15, ARL14EP, ARL14EP-DT, CAPRIN1, LOC101929918, AMBRA1, CKAP5, LRP4-AS1, CSTPP1, NR1H3, MIR4487,
CNOT12, AP000781.1, UBE2L6, SELENOH, ENSG00000254732, LOC105369329, MYRF-AS1, FADS2, WDR74, RNU2-2, SPINDOC, PLCB3, MEN1, DPF2, ENSG00000289231, SCYL1, FAM89B, SNX32, SF3B2, ENSG00000289560, DPP3, ENSG00000255517, BBS1, TCIRG1, LAMTOR1,
INPPL1, ARAP1, ATG16L2, ENSG00000285693, ARHGEF17-AS1, PAAF1, COA4, SPCS2, XRRA1, AP003086.1, GAB2, PRCP, PCF11, CREBZF, ENDOD1, SESN3, MIR1260B, DPAGT1, ENSG00000289124, C2CD2L, HINFP, C1QTNF5, TBCEL, SC5D, DCPS,
TIRAP-AS1, ETS1, MIR6090, KCNJ5, ZBTB44-DT, ZBTB44, NINJ2, NINJ2-AS1, WNK1, FBXL14, WNT5B, ENSG00000256837, TULP3, TEAD4, TIGAR, LTBR, ENO2, C1R, CLSTN3, PHC1, AC006581.2, A2M, ENSG00000255958, SMIM10L1, AC134349.1,
EPS8, LDHB, ENSG00000285854, ERGIC2, ENSG00000291250, DNM1L, ALG10B, ARID2, ENSG00000289229, AMIGO2, PCED1B, ADCY6, ADCY6-DT, SMARCD1, GPD1, TFCP2, FIGNL2-DT, ENSG00000289854, GDF11, PYM1, ZC3H10, NEMP1, GLI1, ARHGAP9, ARHGEF25,
LEMD3, LOC124902953, RAB3IP, RAB3IP-DT, FAABTP, NAP1L1, E2F7, PAWR, ENSG00000258048, TMTC3, CEP290, TMCC3, RNU4-41P, SLC25A3, ENSG00000257489, GOLGA2P5, NFYB, CKAP4, CRY1, AC078929.1, FAM222A, TRPV4, MIR4497, ATXN2, ATXN2-AS,
HECTD4, CFAP73, TBX3, TAOK3, RPS20P31, SRSF9, RNF10, LOC128071547, OGFOD2, ENSG00000256028, MPHOSPH9, MTRFR, KMT5A, RILPL2, DDX55, SCARB1, ENSG00000222438, ENSG00000279581, EP400P1, ZNF84, ZNF84-DT, ZNF268, MPHOSPH8, ENSG00000289217, SACS,
ENSG00000273167, GTF3A, B3GLCT, AL138708.1, BRCA2, ZAR1L, CCNA1, SMAD9, SUPT20H, FOXO1, LRCH1, RCBTB2, AL157813.1, ENSG00000289900, GPC5, SOX21, ABCC4, IPO5, FARP1, UBAC2-AS1, ZIC5, AL442128.2, TUBGCP3, AL139384.2, PCID2,
CUL4A, TFDP1, TTC5, AL356019.1, TEP1, ZNF219, RNF31, PSME2, ENSG00000259529, RABGGTA, AL096870.6, AL096870.8, NPAS3, EAPP, NKX2-8, FOXA1, MIS18BP1, KLHDC1, CDKN3, CGRRF1, FBXO34, FBXO34-AS1, LOC101927690, GPR135, SIX4,
PIGH, ARG2, SUSD6, COQ6, FAM161B, ZC2HC1C, GPATCH2L, AC016526.4, ESRRB, AHSA1, VIPAS39, SPTLC2, GTF2A1, STON2, EFCAB11, ENSG00000259053, CCDC88C, SERPINA1, SERPINA3, LOC105370670, MIR4309, TRAF3, EXOC3L4, XRCC3, ENTREP2,
ENSG00000262728, ARHGAP11A-SCG5, GOLGA8B, DPH6, DPH6-DT, INAFM2, RHOV, ENSG00000274798, CHAC1, OIP5-AS1, RPAP1, LOC105370792, AC051619.8, DUT, DUT-AS1, GALK2, GNB5, ENSG00000259577, ARPP19, PYGO1, ENSG00000285805, RFX7, POLR2M, ALDH1A2, ENSG00000259285,
AC084781.1, ICE2, RORA-AS1, TLN2, HERC1, ZNF609, SKOR1, FEM1B, ENSG00000260657, ANP32A, THSD4, CT62, LOXL1-AS1, PML, SEMA7A, CLK3, SCAMP5, PPCDC, ENSG00000260483, NEIL1, ENSG00000275645, LOC101929408, ETFA, RCN2, TMED3,
ZFAND6, MESD, TICRR, FAM174B, ENSG00000288872, RGMA, IGF1R, AC019254.2, MRPL28, DECR2, ENSG00000282907, RHBDL1, CIAO3, MSLN, AC009041.1, CLCN7, SYNGR3, AC005606.2, TEDC2-AS1, CEMP1, MIR3178, SRRM2, PRSS21, LOC124900372, LINC00921,
ENSG00000290183, GLIS2-AS1, PAM16, UBALD1, ENSG00000140650, TMEM186, SOCS1, MIR193B, PDXDC1, MARF1, MIR484, CEP20, SMG1, ENSG00000260352, ENSG00000291073, ENSG00000258186, USP31, COG7, LOC124903667, SBK1, LOC124903670, CLN3, ENSG00000261832, AC145285.6, AC133550.3,
ENSG00000198106, ENSG00000289029, AC093512.1, CORO1A, ENSG00000261416, ENSG00000260782, TENT4B, SALL1, LOC105371256, RBL2, AKTIP, IRX3, ENSG00000205361, ENSG00000291095, ENSG00000260148, ENSG00000279803, POLR2C, LOC388282, CSNK2A2, BEAN1, CMTM3, RRAD, SLC9A5, TPPP3, CARMIL2,
TSNAXIP1, RANBP10, CDH1, NOB1, PDXDC2P-NPIPB14P, PDXDC2P, ENSG00000290709, VAC14, AC009097.2, AC099508.1, BCAR1, LINC01227, ATMIN, ENSG00000260213, OSGIN1, AC092275.1, GINS2, JPH3, LOC124903750, SLC7A5, CYBA, SNAI3-AS1, SLC22A31, CPNE7, MC1R,
ENSG00000198211, DEF8, TIMM22, TSR1, ENSG00000289388, HASPIN, P2RX1, C17orf107, SLC16A13, FGF11, TNFSF12, TNFSF12-TNFSF13, SNORA48, CHD3, ENSG00000263620, NDEL1, ARHGAP44, ARHGAP44-AS1, HS3ST3A1, HS3ST3B1, UBB, LRRC75A, ENSG00000273948, ENSG00000274836, SACK1G,
AC087393.2, AC104564.3, ANKRD13B, AC104564.5, ENSG00000290928, AC127024.2, ENSG00000264538, MIR4733, NF1, MIR4733HG, UTP6, PIGW, MYO19, TADA2A, ARHGAP23, STARD3, MSL1, KRT19, ACLY, CNP, HSD17B1-AS1, COASY, VPS25, PSME3, NBR1,
ENSG00000267002, ENSG00000267340, WHSC1L2P, PYY, NAGS, FAM171A2, CCDC43, ENSG00000279879, HOXB-AS1, HOXB7, SAMD14, NME2, ENSG00000286732, SRSF1, ENSG00000266086, SEPTIN4, PRR11, LINC02875, TLK2, TANC2, AC005972.3, GH2, PSMD12, ENSG00000237854, LOC124904048,
ENSG00000291214, SLC16A6, ABCA5, RPL38, SLC16A5, LLGL2, RNF157, AANAT, UBE2O, SYNGR2, TMEM235, ENSG00000279886, CYTH1, NPTX1, MIR1250, RENO1, AC110285.5, ENSG00000278200, ENSG00000289140, SLC25A10, ANAPC11, ALYREF, NPB, SIRT7, MILIP,
SLC16A3, CSNK1D, FOXK2, FN3KRP, ENSG00000263063, MYL12-AS1, ARHGAP28, ENSG00000266441, AP001120.5, CDH2, DTNA, MAPRE2, PSTPIP2, PIAS2, KATNAL2, AC090340.1, BCL2, DSEL, DSEL-AS1, ZNF516-AS1, ZNF236, ZNF236-DT, MBP, CTDP1-DT, AC068473.5,
ADNP2, PARD6G, HCN2, R3HDM4, ARHGAP45, AC027307.1, UQCR11, ENSG00000267059, TCF3, ATP8B3, ENSG00000267125, AC012615.1, CSNK1G2-AS1, RNU6-993P, SLC39A3, ENSG00000267001, TLE6, TLE2, GNA15-DT, SMIM24, ENSG00000266959, ENSG00000279590, EBI3, TICAM1, ENSG00000289543,
RANBP3, RANBP3-DT, MLLT1, PNPLA6, MAP2K7, AC010336.1, CTXN1, ENSG00000269139, CERS4, KANK3, ADAMTS10, MIR4322, ENSG00000167807, FDX2, EPOR, ENSG00000286098, ZNF799, ENSG00000268744, ZNF443, ENSG00000268870, ENSG00000269242, MAN2B1, WDR83, WDR83OS, ENSG00000269590,
GET3, GCDH, MIR6515, ENSG00000267519, CLEC4OP, ENSG00000291059, F2RL3, NR2F6, ABHD8, UNC13A, AC005759.1, PDE4C, LRRC25, AC010335.1, ENSG00000288837, NDUFA13, ENSG00000258674, ATP13A1, URI1, NUDT19, ENSG00000267475, LSM14A, WTIP, SCN1B, FXYD7,
MIR5196, LINC01531, HCST, POLR2I, ENSG00000279504, ZNF420, AC010632.1, AC011479.3, ACTN4, SIRT2, NFKBIB, CCER2, ENSG00000290031, RPS16, PLD3, C19orf47, RAB4B, ENSG00000171570, ERFL, L34079.3, ENSG00000288773, ENSG00000224916, APOC4, APOC2, CLPTM1,
GEMIN7, RTN2, QPCTL, SNRPD2, SYMPK, PPP5C, CCDC8, STRN4, FKRP, ARHGAP35, MIR3190, BBC3, C5AR2, SLC8A2, LMTK3, IZUMO1, AC026803.1, BAX, PIH1D1, ALDH16A1, SCAF1, MYH14, LRRC4B, KLK7, KLK8,
KLK10, CLDND2, ENSG00000268889, ZNF841, LILRA2, SSC5D, SBK2, ZNF580, AURKC, ZNF547, TRAPPC2B, ENSG00000268133, ZNF324B, ZNF324, CHMP2A, AC092159.3, RNF144A, MBOAT2, ENSG00000290023, NOL10, RN7SL832P, SLC66A3, ROCK2, WDCP, ENSG00000276087,
ITSN2, NCOA1, KIF3C, SELENOI, ADGRF3, SLC35F6, MPV17, PPM1G, PPP1CB, BIRC6, ENSG00000228262, CRIM1, CRIM1-DT, QPCT, ENSG00000285925, THUMPD2, KCNG3, PRKCE, MTIF2, ENSG00000271707, LOC100422418, B3GNT2, PELI1, CEP68, LINC02245,
PCBP1, PCBP1-AS1, LINC01816, ADD2, ANKRD53, PAIP2B, DYSF, ENSG00000289327, EXOC6B, RAB11FIP5, AC010913.1, AC073046.1, ENSG00000257800, ENSG00000186854, KCMF1, ENSG00000290085, POLR1A, PTCD3, CD8A, KCNIP3, AC012307.1, SNRNP200, ITPRIPL1, NCAPH, ACTR1B,
LOC124900516, NPAS2, AC011593.1, NCK2, GCC2, LIMS1, GCC2-AS1, CCDC138, SH3RF3, ENSG00000278962, IL1RN, AC110769.1, EN1, LINC01101, CLASP1, NIFK-AS1, CCDC74A, ZEB2, LYPD6B, SSB, ENSG00000234350, ERICH2, GAD1, AC007405.2, CYBRD1,
GPR155, ENSG00000226853, CHRNA1, AGPS, AGPS-DT, SESTD1, CERKL, SATB2-AS1, C2orf69, LOC101927687, CLK1, STRADB, TRAK2, NBEAL1, ENSG00000227946, ENSG00000229647, IDH1-AS1, LANCL1, TMBIM1, TTLL4, EPHA4, AC079834.2, ENSG00000289157, AC013726.1, USP40,
COPS8, COPS8-DT, GPR35, AGXT, LINC03100, ENSG00000291147, C20orf96, NRSN2, SNRPB, PTPRA, AP5S1, SLC23A2, CDS2, GPCPD1, AL354824.1, SEL1L2, MACROD2, RRBP1, NAA20, LINC01431, GZF1, APMAP, AL035661.2, ENSG00000282995, FRG1BP,
PDRG1, AL133343.1, FER1L4, SPAG4, TGM2, SNHG11, RALGAPB, SLC32A1, PPP1R16B, TNNC2, SNX21, ZMYND8, ENSG00000289848, KCNB1, ENSG00000218018, STX16, STX16-NPEPL1, SYCP2, PSMA7, MTG2, ENSG00000289537, LAMA5, ENSG00000273812, ENSG00000289634, ENSG00000223669,
BIRC7, ARFGAP1, EEF1A2, HELZ2, ZBTB46, LOC102724023, RBM11, ADAMTS5, CBR3, SIM2, KCNJ6, ERG, PSMG1, AF129408.1, ENSG00000184012, C2CD2, RSPH1, RSPH1-DT, ENSG00000288593, TRAPPC10, SLX9, LINC01547, COL18A1, ENSG00000273796, S100B,
PRMT2, ENSG00000289511, DGCR5, GP1BB, PRODHLP, MED15, ENSG00000253794, PRAMENP, ZNF280B, ENSG00000227755, ENSG00000224277, CHCHD10, GGT5, ADORA2A, BCRP3, ENSG00000284233, GRK3-AS1, MIAT, ENSG00000226912, AL121885.1, GAS2L1, LOC105372988, OSM, CASTOR1, MTFP1,
PES1, INPP5J, RNU6-1128P, EIF4ENIF1, AL096701.4, FBXO7, CSF2RB, PDXP-DT, MICALL1, TMEM184B, TPTEP2-CSNK1E, ENSG00000291015, GTPBP1, TOB2, ENSG00000289841, PHF5A, TNFRSF13C, BIK, MCAT, PNPLA3, RTL6, PRR5-ARHGAP8, ARHGAP8, KIAA0930, LOC124905143,
BRD1, ADM2, CHKB, CHKB-DT, MAPK8IP2, RPL23AP82, EGOT, ENSG00000275981, CAMK1, HRH1, VGLL4, NUP210, HACL1, BTD, UBE2E1, ENSG00000284669, TRAK1, CLEC3B, ENSG00000252410, LIMD1, ALS2CL, NBEAL2, SETD2, ENSG00000227398, PRKAR2A,
PRKAR2A-AS1, QARS1, BSN, BSN-DT, CAMKV, ZMYND10, PCBP4, ALAS1, PPP2R5CP, NT5DC2, NEK4, AC097358.2, ABHD6, PXK, KCTD6, AC116036.2, LOC105377155, ENSG00000163602, FAM86DP, LINC02018, RIOX2, AC026100.1, ST3GAL6, ENSG00000239445, TRMT10C,
PCNP, ENSG00000242759, DUBR, PHLDB2, AC108693.2, ARHGAP31, STXBP5L, AC072026.2, GOLGB1, ENSG00000288868, MIX23, HACD2, ENSG00000239523, PLXNA1, ISY1, ISY1-RAB43, ENSG00000288996, TRPC1, AC072028.1, U2SURP, U2SURP-AS1, SELENOT, ERICH6, ERICH6-AS1, P2RY1,
MISO1, C3orf80, SPTSSB, TERC, Telomerase-vert, GPR160, PLD1, MCCC1, EIF2B5, ENSG00000272721, AC131235.3, THPO, ENSG00000289500, RPL39L, CPN2, ENSG00000289747, NRROS, ENSG00000288990, ENSG00000226435, ENSG00000291192, PDE6B, SLC49A3, CPLX1, AC019103.1, ENSG00000215367,
AC147067.1, AL121796.1, AC097382.3, RAB28, BOD1L1, MIR5091, ENSG00000289201, LOC124900179, N4BP2, ENSG00000205794, RBM47, TMEM33, ENSG00000249771, ATP8A1, ENSG00000260519, SNORA26, NMU, CRACD, POLR2B, ABRAXAS1, NUDT9, SNCA, SNCA-AS1, SMARCAD1, SMARCAD1-DT,
LAMTOR3, GAR1, GAR1-DT, PITX2, ZGRF1, LARP7, USP53, ENSG00000178636, PRDM5, ENSG00000145391, AC112236.2, TBC1D9, ENSG00000273472, ENSG00000288998, TMEM184C, ENSG00000251298, FHDC1, GUCY1B1, FNIP2, PALLD, CLCN3, WWC2, WWC2-AS2, FAT1, RNA5SP174,
SLC12A7, TERT, LINC01511, LPCAT1, LINC02226, MIR4458HG, AC091965.1, OTULIN, OTULIN-DT, ANKH, SKP2, LMBRD2, ZBTB35, MIER3, MAST4, MAP1B, ENSG00000285804, ENSG00000249085, TMEM171, FOXD1, TBCA, DMGDH, BHMT2, JMY, DCP2,
CCDC112, GRAMD2B, PRRC1, LINC02863, SEPTIN8, GDF9, UQCRQ, ZCCHC10, ENSG00000287054, SMAD5, ENSG00000275646, ENSG00000277524, PSD2-AS1, HBEGF, PCDH1, AFAP1L1, RBM22, ATOX1, HMMR, NUDCD2, LOC105377730, LINC01484, LINC01485, ZNF346, RAB24,
PRELID1, ENSG00000246334, DBN1, FAM193B, ENSG00000272459, RMND5B, PHYKPL, MAPK9, MAPK9-DT, LINC00847, HEIH, MIR8089, LINC01962, ENSG00000250900, FAM50B, TGILR, CDYL, RPP40, LYRM4-AS1, TXNDC5, SLC35B3, NEDD9, KIF13A, ENSG00000289981, SOX4,
H1-4, ENSG00000291338, H4C5, H2BC8, H2AC8, BTN2A2, ZSCAN9, ZSCAN31, ENSG00000289467, ENSG00000290051, PPP1R10, ABHD16A, MSH5, MSH5-SAPCD1, SNORD48, SNHG32, NEU1, SKIC2, NELFE, PRRT1, PPT2, RNF5, AGPAT1, RNY4P10, SYNGAP1,
LEMD2, DEF6, CPNE5, C6orf89, FOXP4, C6orf132, UBR2, TBCC, ENSG00000245261, DLK2, ENSG00000271857, CLIC5, CD2AP, ENSG00000270761, ENSG00000231441, FAM135A, FAM135A-AS1, B3GAT2, COL12A1, CDC50A, TMEM30A-DT, LCA5, AL391840.3, BCKDHB, SNHG5,
CNR1, MDN1, NDUFAF4, LIN28B, AL356859.1, MARCKS, NUS1, ENSG00000289372, ASF1A, TBC1D32, HSF2, NCOA7, RNF146, L3MBTL3, MAP3K5, ENSG00000232618, PEX3, ADAT2, ENSG00000257065, SF3B5, UST, ENSG00000236591, TAB2, LATS1, LOC645967,
LRP11, RAET1E, RAET1K, PPP1R14C, ZBTB2, CNKSR3, LOC101928868, ENSG00000288520, ENSG00000112541, LINC00602, DNAAF5, ELFN1-AS1, NUDT1, MRM2, ENSG00000286192, MIR4648, TTYH3, CARD11, AC072054.1, AC092428.1, INTS15, LOC124901582, ZNF12, AC007128.2, AHR,
LOC101927609, ENSG00000283321, HDAC9, RPS2P32, SNX10-AS1, HOXA1, HOTAIRM1, ENSG00000276528, JAZF1, ENSG00000234336, AVL9, STARD3NL, ENSG00000231916, STK17A, POLM, MYO1G, SNHG15, NACAD, TNS3, UPP1, ENSG00000282381, GUSB, POM121, RCC1L, ENSG00000242073,
POM121C, STYXL1, MDH2, RSBN1L, APTR, PHTF2, TMEM60, MAGI2-AS3, ABCB4, GATAD1, TMBIM7P, PPP1R9A, PON2, BHLHA15, ZNF655, ENSG00000272647, ZKSCAN1, MBLAC1, AC073842.2, STAG3, GPC2, TRIP6, MIR6875, ENSG00000290830, KMT2E,
ENSG00000239569, SRPK2, CCDC71L, BCAP29, AC004839.2, LAMB1, SAMTOR, ENSG00000004866, IMPDH1, HILPDA, HILPDA-AS1, ENSG00000273184, SMO, UBE2H, ENSG00000244036, LINC03008, MEST, COPG2, AC234644.2, MKLN1, MKLN1-AS, AKR1B1, AGBL3, WDR91, KIAA1549,
PARP12, ADCK2, LOC155060, KMT2C, FABP5P3, RBM33, RBM33-DT, AC009403.2, LOC105375610, MFHAS1, ERI1, PPP1R3B, DLC1, NAT1, DMTN, HR, HRURF, C8orf58, TNFRSF10D, CHMP7, ENSG00000253390, AC107373.3, KCTD9, SCARA3, DUSP4,
RBPMS, NRG1, TTI2, SNORD13, RNF122, ZNF703, PLPBP, EIF4EBP1, BAG4, LSM1, DDHD2, AC084024.4, PLPP5, AC069120.1, AP3M2, AC103724.3, SMIM19, CEBPD, CYP7B1, AC104232.3, VCPIP1, C8orf44-SGK3, ENSG00000245910, KCNB2, TMEM70,
HNF4G, TPD52, IMPA1, CA13, ENSG00000258256, WWP1, WWP1-AS1, TMEM64, LOC124906712, RUNX1T1, CPQ, EIF3H, EXT1, MAL2, TAF2, AP005717.2, AC135166.1, LINC00964, LOC105375743, MYC, DENND3, DENND3-AS1, SLC45A4, ASTILCS, TSNARE1,
ADGRB1, ZNF696, ENSG00000272172, EEF1D, TIGD5, PYCR3, ENSG00000181135, EPPK1, HGH1, ADCK5, TONSL, LOC124902108, MIR31HG, DMRTA1, AQP7, ARID3C, DNAJB5, PIGO, PIGO-AS1, ARHGEF39, TPM2, GBA2, RGP1, MELK, ZCCHC7,
LOC105376034, FRG1JP, FXN, ENSG00000285130, C9orf40, ENSG00000203321, CENPP, NOL8, FAM120A, ENSG00000289031, AOPEP, AL157936.1, CDC14B, ZNF782, NR4A3, NIPSNAP3B, KIAA1958, ENSG00000230185, FKBP15, SLC31A1, RGS3, PHF19, TRAF1, ZBTB26, PSMB7,
NR6A1, GOLGA1, ZBTB43, LRSAM1, FPGS, LCN2, TMSB4XP4, NTMT1, C9orf50, PRRX2, FNBP1, NCS1, AIF1L, ENSG00000289000, UCK1, CFAP77, GTF3C5, LOC105376306, CACFD1, UBAC1, SEC16A, C9orf163, NOTCH1, NALT1, MIR4674,
LINC01451, EGFL7, SNORA17B, AL807752.3, MAN1B1, MAN1B1-DT, MIR3621, TOR4A, DPH7, EHMT1, ARRDC1-AS1, SHROOM2, PRPS2, OFD1, TRAPPC2, AP1S2, NHS, PRDX4, EIF2S3, ZFX, ZFX-AS1, ARX, XK, FUNDC1, ZNF674-AS1,
ZNF674, CHST7, CFP, ENSG00000283743, TBC1D25, PIM2, CCDC120, WDR45, ENSG00000288053, CCDC22, ENSG00000286181, ENSG00000290184, SMC1A, RIBC1, HSD17B10, EDA2R, ZMYM3, ZNF711, SATL1, DIAPH2, TRMT2B, ENSG00000231643, ARMCX6, RPL39, LOC107985694,
UPF3B, LAMP2, THOC2, UTP14A, PHF6, MMGT1, SLC9A6, FGF13, FMR1, FMR1-AS1, ENSG00000274086, TMEM185A, MTM1, DUSP9, PNCK, RENBP, FLNA, IL9R, ENSG00000225880, LINC01128, ENSG00000230021, KLHL17, PLEKHN1, TNFRSF18, TNFRSF4,
C1QTNF12, INTS11, CPTP, MXRA8, FNDC10, ENSG00000286989, CDK11B, FO704657.1, SLC35E2B, PRKCZ, PRKCZ-DT, ENSG00000289610, CHD5, RPL22, PLEKHG5, ERRFI1, ENSG00000238290, ENSG00000288816, MIR34AHG, LNCTAM34A, SLC25A33, TMEM201, CTNNBIP1, UBIAD1, C1orf167,
CLCN6, AC254633.1, PRDM2, HSPB7, RNU1-1, AL137802.2, ENSG00000285853, ARHGEF10L, IFFO2, TMCO4, DDOST, ALPL, ENSG00000285873, FUCA1, MYOM3, AL445471.2, RSRP1, AL031432.3, TMEM50A, ENSG00000259984, RHCE, MACO1, DHDDS, GPN2, TRNP1,
AHDC1, XKR8, AL512288.1, DNAJC8, SESN2, RCC1, TRNAU1AP, GMEB1, EPB41, FABP3, LCK, TSSK3, FAM229A, AL662907.3, SFPQ, TFAP2E-AS1, AL139286.2, EVA1B, LSM10, ZC3H12A, LITATS1, AIRIM, EPHA10, YRDC, C1orf122,
AL035404.2, HPCAL4, EXO5, ENSG00000238287, KCNQ4, CLDN19, CDC20, CDC20-DT, ERI3, MIR5584, RNU5D-1, RNU5E-6P, TOE1, MUTYH, MMACHC, CCDC163, NASP, ENSG00000289407, RAD54L, AL135960.1, TAL1, ENSG00000225762, TRABD2B, AGBL4, LINC02808,
ENSG00000237352, PATJ, ENSG00000271200, ALG6, RAVER2, DIRAS3, ARL5AP3, DEPDC1, DEPDC1-AS1, LRRC7, NEGR1, AL513166.1, ENSG00000224493, MSH4, ENSG00000233099, NEXN, NEXN-AS1, RPF1, COL24A1, ENSG00000225446, LINC02609, BTBD8, ARHGAP29, AGL, NTNG1,
EEIG2, GPSM2, ELAPOR1, CFAP276, PSRC1, MYBPHL, SORT1, SYPL2, STRIP1, LOC105378895, KCNA3, ST7L, CAPZA1, PHTF1, BCAS2, PTGFRN, AL157904.1, LOC105378933, AL139420.2, LOC124904631, AL592494.1, RNVU1-23, RNVU1-26, PDZK1, POLR3C,
RNF115, LIX1L-AS1, RBM8A, ENSG00000280778, ENSG00000289565, LIX1L, TXNIP, HJV, LOC124904613, ENSG00000287978, LOC124904634, GJA5, NBPF11, ENSG00000286185, NOTCH2NLC, ENSG00000203804, TUFT1, AL365436.2, AL391335.1, S100A2, ILF2, INTS3, RAB13, ENSG00000285641, MIR4258,
EFNA4, EFNA4-EFNA3, KRTCAP2, THBS3, MTX1, FDPS, DAP3, YY1AP1, RIT1, ACKR1, ENSG00000279430, USF1, ENSG00000289121, KLHDC9, TADA1, FASLG, DARS2, CENPL, CEP350, AL353708.1, RGS16, NPL, COLGALT2, RNU6-570P, CSRP1,
CSRP1-AS1, IPO9, IPO9-AS1, PPP1R12B, ADORA1, ENSG00000234775, CHI3L1, RBBP5, RAB29, AC119673.1, PFKFB2, HHAT, KCNH1, ENSG00000234233, PACC1, ANGEL2, PROX1-AS1, SLC30A10, EPRS1, SUSD4, SEPTIN7P13, ENSG00000291068, CNIH4, PYCR2, ENSG00000255835,
IBA57-DT, LOC101927401, TRIM11, AL139288.1, LOC124904544, SPRTN, EXOC8, TSNAX, TSNAX-DT, TSNAX-DISC1, ENSG00000287856, PCNX2, ENSG00000251508, KCNK1, ENSG00000289305, KIF26B, GCSAML, ZNF692, ZNF692-DT, RBM17, PFKFB3-AS1, SEPHS1, ENSG00000289585, ENSG00000234091, GAD2,
ENSG00000282996, MAP3K8, ENSG00000289874, CCDC7, ENSG00000286409, ENSG00000213724, CSGALNACT2, CSGALNACT2-DT, SNORD3J, ENSG00000237590, RASSF4, TMEM72-AS1, AL353801.3, ENSG00000233665, SGMS1, IPMK, RTKN2, AL133551.1, ATOH7, HK1, FAM241B, LINC02622, LOC105378353, DDIT4, MRPS16,
ENSG00000227540, PLAU, AP3M1, ZNF503-AS2, ENSG00000225652, POLR3A, PPIF, ANXA11, ENSG00000233703, RPP30, PCGF5, AL358613.2, SLC35G1, PLCE1, HELLS, CCNJ, RPS2P36, RRP12, PGAM1, R3HCC1L, MIR1287, PYROXD2, DNMBP, HPS6, LDB1,
PITX3, FBXL15, ENSG00000272933, CNNM2, LOC107984265, PCGF6, TAF5, AL121929.2, SORCS1, XPNPEP1, SLC18A2, SLC18A2-AS1, GRK5, INPP5F, PLPP4, WDR11, WDR11-DT, AL592071.1, PAOX, MIR210, MIR210HG, DEAF1, TMEM80, TALDO1, CEND1,
CTSD, AC068580.1, ENSG00000250644, ENSG00000230834, AC132217.2, KCNQ1OT1, SLC67A1, OSBPL5, MRGPRE, ZNF195, NUP98, AC116456.1, AC011092.3, ENSG00000254554, MICAL2, BMAL1, ENSG00000290083, NCR3LG1, AC124798.2, LDHAL6A, PTPN5, E2F8, AC090707.2, PAX6, ENSG00000281880,
FBXO3, LINC02722, PDHX, APIP, SLC1A2, HSD17B12, EXT2, PRDM11, CHRM4, PACSIN3, PTPMT1, APLNR, TIMM10, LINC02739, MRPL16, TMEM132A, FADS1, EEF1G, ENSG00000289562, GNG3, NXF1, CHRM1, ATL3, OTUB1, FERMT3,
TRPT1, NUDT22, KCNK4, KCNK4-CATSPERZ, TRMT112, NRXN2, CAPN1, CAPN1-AS1, MIR4690, CST6, GAL3ST3, CARNS1, PITPNM1, NDUFV1, NDUFV1-DT, UNC93B1, TPCN2, MIR3164, AP000439.3, FGF19, ANO1, AP003555.2, NUMA1, LRRC51, LRTOMT,
MIR4692, AP002761.2, PLEKHB1, MRPL48, CAPN5, RAB30, RAB30-DT, EED, ENSG00000288809, PIWIL4, MSANTD4, ACAT1, AP002433.1, POGLUT3, EXPH5, PTS, ZBTB16, ENSG00000289230, NNMT, REXO2, CADM1, SIDT2, FXYD6, FXYD6-FXYD2, MPZL3,
ATP5MG, AP001267.1, ENSG00000285827, MIR4492, H2AX, NLRX1, USP2-AS1, SORL1, SORL1-AS1, FOXRED1, SRPRA, TIRAP, KCNJ5-AS1, IGSF9B, VPS26B, NCAPD3, IQSEC3, LOC102723544, KCNA6, KCNA1, AC005906.2, AC006063.4, ENSG00000255966, NOP2, SLC2A3,
CD69, AC008115.1, H4C16, MGST1, PDE3A, DNAI7, ETFRF1, AC022509.3, ITPR2, BMAL2, AC012673.1, FLJ13224, YARS2, AC087588.3, SYT10, ALG10, ENSG00000273015, SLC38A1, AC008083.2, KANSL2, DIP2B, EIF4B, CBX5, HNRNPA1, ENSG00000289154,
NFE2, OR10AE3P, CS, ENSG00000257303, STAT2, ENSG00000278400, ZBTB39, STAT6, R3HDM2, R3HDM2-DT, MBD6, AGAP2, CYP27B1, AVIL, SLC16A7, RXYLT1, HMGA2, MDM2, RPL6P25, LOC105369908, NDUFA12, AMDHD1, CCDC38, NEDD1, LINC02453,
APAF1, IKBIP, RNU6-1068P, AC089983.2, TXNRD1, ABTB3, NAA25, ENSG00000257935, AC009731.1, MED13L, LINC00173, LOC105370024, COX6A1, ENSG00000111780, COQ5, CABP1, VPS33A, ENSG00000256861, CLIP1, CDK2AP1, RILPL1, TMED2, NCOR2, DHX37, AC079949.1,
AC079949.5, SLC15A4, STX2, ADGRD1, SFSWAP, MMP17, ZNF605, LOC124903064, ENSG00000242756, LINC00543, ENSG00000122043, ENSG00000289302, PDS5B, CCDC169, CCDC169-SOHLH2, SPART-AS1, SPART, RLIMP1, SUGT1P3, TSC22D1, ERICH6B, ENSG00000279677, TBC1D4, CLN5, ENSG00000283208,
SLAIN1, MIR3665, RBM26-AS1, CLDN10, ENSG00000280734, ABHD13, LINC00454, BX072579.2, CDC16, RNASE1, TRAV36DV7, TRAJ24, TRAJ23, RNU6-1046P, TM9SF1, ENSG00000288820, GMPR2, NEDD8, NEDD8-MDP1, DHRS1, NOP9, SDR39U1, ENSG00000258744, STXBP6, NOVA1,
NOVA1-DT, RPS27AP4, COCH, AP4S1, STRN3, SNX6, BAZ1A, ENSG00000151327, PPP2R3C, MBIP, AL132857.1, SLC25A21, SLC25A21-AS1, FBXO33, LOC105370460, FKBP3, RPS29, RN7SL2, AL627171.1, ENSG00000282885, ENSG00000289531, SAV1, ENSG00000289866, RTRAF, HIF1A-AS3,
WDR89, LOC105370532, ESR2, AL161756.1, RAB15, FNTB, MIR4706, AL355076.2, ENSG00000258623, ENSG00000258531, DCAF5, AC004817.3, SIPA1L1-AS1, PSEN1, ENSG00000252839, AC013451.2, AF111167.1, ENSG00000289340, TTLL5, ERG28, ENSG00000289347, GTF2A1-AS1, FLRT2, GALC, TTC8,
FOXN3, FOXN3-AS1, KCNK13, ENSG00000275198, TRIP11, CPSF2, NDUFB1, AK7, LINC02314, ENSG00000258404, LINC00239, DYNC1H1, WDR20, CINP, TECPR2, ENSG00000270705, AL161669.3, CKB, MIR203A, MIR203B, AL583722.3, RPS20P33, MTA1, MTA1-DT, TMEM121,
IGHV4-80, NIPA1, TUBGCP5, OCA2, ARHGAP11A, SCG5, AC123768.5, RYR3, RYR3-DT, AVEN, EMC7, PGBD4, KATNBL1, RASGRP1, FSIP1, LOC105370941, RTF1, MGA, CCNDBP1, AC068724.1, LOC124903478, EPB42, MAPDA, LCMT2, TUBGCP4,
ZSCAN29, MIR1282, SLC28A2-AS1, AC051619.11, SLC12A1, MYEF2, CTXN2, CEP152, ENSG00000259700, SHC4, EID1, COPS2, ENSG00000259467, MYO5A, ATOSA, ENSG00000287500, CCNB2, MYO1E, RORA, AC009560.1, RAB8B, RBPMS2, CILP, MEGF11, DIS3L,
DIS3L-AS1, SMAD6, AAGAB, IQCH, CLN6, ENSG00000260007, THSD4-AS1, GRAMD2A, CSPG4, NRG4, PEAK1, PSMA4, ENSG00000259642, FAH, ABHD17C, LOC105370921, ENSG00000259692, UBE2Q2P12, LOC102724135, WDR73, NMB, SEC11A, ISG20, ENSG00000261549, ZNF710,
IQGAP1, ENSG00000259275, SELENOS, HBM, HBA1, ENSG00000290010, WFIKKN1, ENSG00000228201, FBXL16, ENSG00000279255, ENSG00000279136, GNG13, UBE2I-AS1, TELO2, TMEM204, BRICD5, AC009065.1, ENSG00000260778, CCNF, TBC1D24, AC106820.4, PRSS27, ENSG00000289281, BICDL2, RNU1-125P

Transcription factor: EGR1 (early growth response 1)
